heart right ventricle
Mus musculus, Alliance of Genome Resources curated wild-type expression

Identifier: EMAPA:17340
Parent terms: is a heart ventricle
Child terms with annotated genes: right ventricle endocardial lining (13); right ventricle cardiac muscle (55); right ventricle outflow part (1)
Aspect: anatomical structure

Genes expressed here (127):
- 9030622O22Rik (RIKEN cDNA 9030622O22 gene): (TS22, RT-PCR) PMID:31678627; (TS28, RT-PCR) PMID:31678627
- Acta1 (actin alpha 1, skeletal muscle): (TS25, immunohistochemistry) PMID:21749862; (TS28, immunohistochemistry) PMID:21749862
- Acta2 (actin alpha 2, smooth muscle, aorta): (TS24, immunohistochemistry) PMID:19530136
- Actc1 (actin, alpha, cardiac muscle 1): (TS20, RNA in situ) PMID:10679931
- Actn2 (actinin alpha 2): (TS24, immunohistochemistry) PMID:37067297
- Adamts15 (ADAM metallopeptidase with thrombospondin type 1 motif 15): (TS19, immunohistochemistry) PMID:24220035
- Adamts6 (ADAM metallopeptidase with thrombospondin type 1 motif 6): (TS26, RNA in situ) PMID:41399538
- Adgre1 (adhesion G protein-coupled receptor E1): (TS20, immunohistochemistry) PMID:39882075
- Adgrg6 (adhesion G protein-coupled receptor G6): (TS19, RNA in situ) PMID:24082093
- Ahsg (alpha-2-HS-glycoprotein): (TS23, RNA in situ) PMID:21267068
- Akap9 (A kinase anchor protein 9): (TS28, RT-PCR) PMID:36627242
- Ank3 (ankyrin 3, epithelial): (TS28, RT-PCR) PMID:36627242
- Ankrd1 (ankyrin repeat domain 1): (TS23, RNA in situ) PMID:21267068
- Armh4 (armadillo-like helical domain containing 4): (TS20, RNA in situ) PMID:31655130
- Atf4 (activating transcription factor 4): (TS22, immunohistochemistry) PMID:35237793
- Atic (5-aminoimidazole-4-carboxamide ribonucleotide formyltransferase/IMP cyclohydrolase): (TS23, RNA in situ) PMID:21267068
- Atp5f1a (ATP synthase F1 subunit alpha): (TS20, RT-PCR) PMID:35237793; (TS20, RT-PCR) PMID:33913477
- Bmp4 (bone morphogenetic protein 4): (TS26, RT-PCR) PMID:24803680
- Bvht (braveheart long non-coding RNA): (TS22, RT-PCR) PMID:31678627; (TS28, RT-PCR) PMID:31678627
- Cacnb1 (calcium channel, voltage-dependent, beta 1 subunit): (TS28, RT-PCR) PMID:36627242
- Carmn (cardiac mesoderm enhancer-associated non-coding RNA): (TS22, RT-PCR) PMID:31678627; (TS24, knock-in reporter) PMID:34694145; 1 more
- Casp3 (caspase 3): (TS22, immunohistochemistry) PMID:37067297
- Ccn2 (cellular communication network factor 2): (TS22, RNA in situ) PMID:12712324; (TS20, RNA in situ) PMID:12712324
- Cdh5 (cadherin 5): (TS21, immunohistochemistry) PMID:22753134
- Coq10a (coenzyme Q10A): (TS20, RT-PCR) PMID:33913477
- Coq10b (coenzyme Q10B): (TS20, RT-PCR) PMID:33913477
- Coq2 (coenzyme Q2 4-hydroxybenzoate polyprenyltransferase): (TS20, RT-PCR) PMID:33913477
- Coq3 (coenzyme Q3 methyltransferase): (TS20, RT-PCR) PMID:33913477
- Coq4 (coenzyme Q4): (TS20, RT-PCR) PMID:33913477
- Coq5 (coenzyme Q5 methyltransferase): (TS20, RT-PCR) PMID:33913477
- Coq6 (coenzyme Q6 monooxygenase): (TS20, RT-PCR) PMID:33913477
- Coq7 (demethyl-Q 7): (TS20, RT-PCR) PMID:33913477
- Coq8a (coenzyme Q8A): (TS20, RT-PCR) PMID:33913477
- Coq8b (coenzyme Q8B): (TS20, RT-PCR) PMID:33913477
- Coq9 (coenzyme Q9): (TS20, RT-PCR) PMID:33913477
- Cox4i1 (cytochrome c oxidase subunit 4I1): (TS20, RT-PCR) PMID:35237793
- Dpf3 (double PHD fingers 3): (TS19, RNA in situ) PMID:18765789
- Epcip (exosomal polycystin 1 interacting protein): (TS23, RNA in situ) PMID:21267068
- Fendrr (Foxf1 adjacent non-coding developmental regulatory RNA): (TS28, RT-PCR) PMID:31678627; (TS22, RT-PCR) PMID:31678627
- Fgf16 (fibroblast growth factor 16): (TS28, RT-PCR) PMID:18816849
- Fhod3 (formin homology 2 domain containing 3): (TS28, RT-PCR) PMID:36627242
- Gal (galanin and GMAP prepropeptide): (TS21, RNA in situ) PMID:18773496
- Gata4 (GATA binding protein 4): (TS19, RT-PCR) PMID:33913477
- Gata6 (GATA binding protein 6): (TS23, immunohistochemistry) PMID:14516673
- Gja1 (gap junction protein, alpha 1): (TS22, RNA in situ) PMID:15042700; (TS19, immunohistochemistry) PMID:9285645; 4 more
- Gja4 (gap junction protein, alpha 4): (TS20, immunohistochemistry) PMID:9285645; (TS22, immunohistochemistry) PMID:9285645; 2 more
- Gja5 (gap junction protein, alpha 5): (TS19, RT-PCR) PMID:25050930; (TS22, immunohistochemistry) PMID:9285645; 3 more
- Gjc1 (gap junction protein, gamma 1): (TS20, RNA in situ) PMID:10381888
- H19 (H19, imprinted maternally expressed transcript): (TS28, RT-PCR) PMID:31678627; (TS22, RT-PCR) PMID:31678627
- H2ax (H2A.X variant histone): (TS22, immunohistochemistry) PMID:37067297
- Hand1 (heart and neural crest derivatives expressed 1): (TS28, knock-in reporter) PMID:31366290; (TS20, RNA in situ) PMID:10679931
- Hand2 (heart and neural crest derivatives expressed 2): (TS20, RNA in situ) PMID:10679931; (TS19, RT-PCR) PMID:33913477; 1 more
- Hey2 (hairy/enhancer-of-split related with YRPW motif 2): (TS20, knock-in reporter) PMID:12372254
- Hopx (HOP homeobox): (TS20, RNA in situ) PMID:12297045; (TS19, knock-in reporter) PMID:12297045
- Hsf1 (heat shock factor 1): (TS19, immunohistochemistry) PMID:11032181
- Hsf2 (heat shock factor 2): (TS19, immunohistochemistry) PMID:11032181
- Irx4 (Iroquois homeobox 4): (TS21, RNA in situ) PMID:11118473
- Irx5 (Iroquois homeobox 5): (TS21, RNA in situ) PMID:11118473
- Isl1 (ISL1 transcription factor, LIM/homeodomain): (TS26, RT-PCR) PMID:24803680
- Itgbl1 (integrin, beta-like 1): (TS23, RNA in situ) PMID:21267068
- Katnb1 (katanin p80 (WD40-containing) subunit B 1): (TS19, knock-in reporter) PMID:28791777
- Kcne1 (potassium voltage-gated channel, Isk-related subfamily, member 1): (TS20, knock-in reporter) PMID:12741710; (TS19, knock-in reporter) PMID:12741710
- Kdr (kinase insert domain protein receptor): (TS26, immunohistochemistry) PMID:27580238
- Lyve1 (lymphatic vessel endothelial hyaluronan receptor 1): (TS19, immunohistochemistry) PMID:22753134; (TS24, immunohistochemistry) PMID:18816838; 1 more
- Miat (myocardial infarction associated transcript (non-protein coding)): (TS28, RT-PCR) PMID:31678627; (TS22, RT-PCR) PMID:31678627
- Mki67 (antigen identified by monoclonal antibody Ki 67): (TS21, immunohistochemistry) PMID:35237793
- mt-Atp6 (ATP synthase 6, mitochondrial): (TS20, RT-PCR) PMID:35237793
- mt-Co2 (cytochrome c oxidase II, mitochondrial): (TS20, RT-PCR) PMID:35237793; (TS20, RT-PCR) PMID:33913477
- Mtus2 (microtubule associated tumor suppressor candidate 2): (TS23, RNA in situ) PMID:21267068; (TS20, RNA in situ) PMID:19806667; 2 more
- Myh6 (myosin, heavy polypeptide 6, cardiac muscle, alpha): (TS19, immunohistochemistry) PMID:10679931; (TS20, RNA in situ) PMID:10679931; 4 more
- Myh7 (myosin, heavy polypeptide 7, cardiac muscle, beta): (TS19, immunohistochemistry) PMID:10679931; (TS22, RNA in situ) PMID:10679931
- Myl1 (myosin, light polypeptide 1): (TS20, RNA in situ) PMID:9689582; (TS28, RT-PCR) PMID:7721942
- Myl2 (myosin, light polypeptide 2, regulatory, cardiac, slow): (TS20, RNA in situ) PMID:10679931; (TS24, knock-in reporter) PMID:30307112; 2 more
- Myl3 (myosin, light polypeptide 3): (TS22, RNA in situ) PMID:10679931; (TS20, RNA in situ) PMID:10679931
- Myl4 (myosin, light polypeptide 4): (TS24, RNA in situ) PMID:10679931; (TS22, RNA in situ) PMID:10679931; 2 more
- Myl7 (myosin, light polypeptide 7, regulatory): (TS20, RNA in situ) PMID:10679931; (TS23, immunohistochemistry) PMID:26822476; 1 more
- Myoz2 (myozenin 2): (TS28, RNA in situ) PMID:11114196
- Ndufb8 (NADH:ubiquinone oxidoreductase subunit B8): (TS20, RT-PCR) PMID:35237793; (TS20, RT-PCR) PMID:33913477
- Nebl (nebulette): (TS28, RT-PCR) PMID:36627242
- Nhs (NHS actin remodeling regulator): (TS22, RNA in situ) PMID:14564667
- Nkx2-5 (NK2 homeobox 5): (TS19, RT-PCR) PMID:33913477; (TS19, immunohistochemistry) PMID:21871065; 3 more
- Notch1 (notch 1): (TS21, RNA in situ) PMID:17685488
- Nppa (natriuretic peptide type A): (TS20, immunohistochemistry) PMID:30151366; (TS22, RNA in situ) PMID:2962900
- Npr3 (natriuretic peptide receptor 3): (TS20, RNA in situ) PMID:27056912; (TS21, RNA in situ) PMID:27056912; 1 more
- Pcdh1 (protocadherin 1): (TS25, RNA in situ) PMID:18729229
- Pdss1 (prenyl (solanesyl) diphosphate synthase, subunit 1): (TS20, RT-PCR) PMID:33913477
- Pdss2 (prenyl (solanesyl) diphosphate synthase, subunit 2): (TS20, RT-PCR) PMID:33913477
- Pecam1 (platelet/endothelial cell adhesion molecule 1): (TS26, immunohistochemistry) PMID:27580238
- Pfkl (phosphofructokinase, liver, B-type): (TS23, RNA in situ) PMID:21267068
- Pitx2 (paired-like homeodomain transcription factor 2): (TS23, RNA in situ) PMID:15475956; (TS25, immunohistochemistry) PMID:25896281; 7 more
- Popdc1 (popeye domain cAMP effector 1): (TS28, northern) PMID:10882522; (TS23, RNA in situ) PMID:21267068
- Popdc2 (popeye domain containing 2): (TS28, northern) PMID:10882522
- Popdc3 (popeye domain containing 3): (TS28, northern) PMID:10882522
- Ppargc1a (peroxisome proliferative activated receptor, gamma, coactivator 1 alpha): (TS23, RNA in situ) PMID:21267068
- Prox1 (prospero homeobox 1): (TS25, knock-in reporter) PMID:31112709
- Scn1b (sodium channel, voltage-gated, type I, beta): (TS27, immunohistochemistry) PMID:15721864
- Scn5a (sodium channel, voltage-gated, type V, alpha): (TS28, immunohistochemistry) PMID:23872634
- Sdhb (succinate dehydrogenase complex, subunit B, iron sulfur (Ip)): (TS20, RT-PCR) PMID:35237793; (TS20, RT-PCR) PMID:33913477
- Sgo1 (shugoshin 1): (TS20, immunohistochemistry) PMID:28465207; (TS20, knock-in reporter) PMID:28465207
- Shroom3 (shroom family member 3): (TS28, RT-PCR) PMID:32511952; (TS28, knock-in reporter) PMID:32511952; 1 more
- Sinhcaf (SIN3-HDAC complex associated factor): (TS21, RNA in situ) PMID:30070635
- Slc18a3 (solute carrier family 18 (vesicular monoamine), member 3): (TS28, immunohistochemistry) PMID:10974669
- Slc1a5 (solute carrier family 1 (neutral amino acid transporter), member 5): (TS23, RNA in situ) PMID:21267068
- Slc25a3 (solute carrier family 25 (mitochondrial carrier, phosphate carrier), member 3): (TS28, RT-PCR) PMID:36627242
- Slc8a1 (solute carrier family 8 (sodium/calcium exchanger), member 1): (TS28, knock-in reporter) PMID:11344090; (TS22, knock-in reporter) PMID:11344090
- Speg (SPEG complex locus): (TS19, knock-in reporter) PMID:19118250; (TS24, knock-in reporter) PMID:19118250; 1 more
- Spire2 (spire type actin nucleation factor 2): (TS23, RNA in situ) PMID:21267068
- Sulf2 (sulfatase 2): (TS19, knock-in reporter) PMID:17593974
- Tacc1 (transforming, acidic coiled-coil containing protein 1): (TS24, immunohistochemistry) PMID:16496324
- Tagln (transgelin): (TS26, immunohistochemistry) PMID:27580238; (TS24, immunohistochemistry) PMID:37067297; 1 more
- Tbx18 (T-box18): (TS22, immunohistochemistry) PMID:21871065
- Tbx20 (T-box 20): (TS20, RNA in situ) PMID:11118890; (TS27, RNA in situ) PMID:10940636
- Tbx5 (T-box 5): (TS19, RT-PCR) PMID:33913477; (TS21, RNA in situ) PMID:10373308; 2 more
- Timm23 (translocase of inner mitochondrial membrane 23): (TS20, RT-PCR) PMID:33913477
- Tmed2 (transmembrane p24 trafficking protein 2): (TS28, RT-PCR) PMID:36627242
- Tnnt1 (troponin T1, skeletal, slow): (TS22, RNA in situ) PMID:19578715
- Tnnt2 (troponin T2, cardiac): (TS20, immunohistochemistry) PMID:33913477; (TS19, RT-PCR) PMID:33913477
- Trav7d-6 (T cell receptor alpha variable 7D-6): (TS23, RNA in situ) PMID:21267068
- Trim72 (tripartite motif-containing 72): (TS28, western) PMID:20466981
- Ttn (titin): (TS28, knock-in reporter) PMID:32900999
- Uqcrc2 (ubiquinol cytochrome c reductase core protein 2): (TS20, RT-PCR) PMID:33913477; (TS20, RT-PCR) PMID:35237793
- Vcan (versican): (TS20, RNA in situ) PMID:9734475
- Vim (vimentin): (TS26, immunohistochemistry) PMID:27580238; (TS26, immunohistochemistry) PMID:33913477
- Vsnl1 (visinin-like 1): (TS28, immunohistochemistry) PMID:22138150; (TS19, RNA in situ) PMID:22138150
- Wdr1 (WD repeat domain 1): (TS19, western) PMID:29654745
- Wdtc1 (WD and tetratricopeptide repeats 1): (TS23, RNA in situ) PMID:21267068
- Wt1 (WT1 transcription factor): (TS20, immunohistochemistry) PMID:21871065; (TS22, immunohistochemistry) PMID:21871065

Further genes annotated to more specific terms (31):
- Hcn4 (hyperpolarization-activated, cyclic nucleotide-gated K+ 4)
- Tgfb1i1 (transforming growth factor beta 1 induced transcript 1)
- Plxna2 (plexin A2)
- Atp2a2 (ATPase, Ca++ transporting, cardiac muscle, slow twitch 2)
- Wscd1 (WSC domain containing 1)
- Srf (serum response factor)
- Slit2 (slit guidance ligand 2)
- Mb (myoglobin)
- Lbh (limb-bud and heart)
- Pcgf1 (polycomb group ring finger 1)
- Atp1b1 (ATPase, Na+/K+ transporting, beta 1 polypeptide)
- Srsf10 (serine and arginine-rich splicing factor 10)
- Nat1 (N-acetyl transferase 1)
- Tll1 (tolloid-like)
- Itga6 (integrin alpha 6)
- Pdha2 (pyruvate dehydrogenase E1 alpha 2)
- Fabp4 (fatty acid binding protein 4, adipocyte)
- Nrp1 (neuropilin 1)
- Npr1 (natriuretic peptide receptor 1)
- Irx3 (Iroquois related homeobox 3)
- Ntn1 (netrin 1)
- Nat2 (N-acetyltransferase 2 (arylamine N-acetyltransferase))
- Postn (periostin, osteoblast specific factor)
- Grk2 (G protein-coupled receptor kinase 2)
- Vcam1 (vascular cell adhesion molecule 1)
- Echs1 (enoyl Coenzyme A hydratase, short chain, 1, mitochondrial)
- Nrg1 (neuregulin 1)
- Pdha1 (pyruvate dehydrogenase E1 alpha 1)
- Ddc (dopa decarboxylase)
- Spred2 (sprouty-related EVH1 domain containing 2)
- Eng (endoglin)
